Organism: Homo sapiens
Source: Harmonizome dataset DISEASES Text-mining Gene-Disease Association Evidence Scores
Set type: disease
Association: gene-disease associations from automated text-mining of biomedical literature
Measurement: association by text-mining

Genes (10):
LRP5 COL1A2 PTH CALCA NIPBL ALPG ALPP ALPL COL1A1 RUNX2

Set: idiopathic juvenile osteoporosis
An osteoporosis with no known cause that is characterized by pain in the back and extremities, walking difficulties, multiple fractures, and radiological evidence of osteoporosis. (Human Disease Ontology, DOID_12559)
